Organism: Homo sapiens
Source: DSigDB
Evidence: ChEMBL activity

Targets (1):
- AGTR1 (angiotensin II receptor type 1)

Compound: CHEMBL1076613
